Factor: TFCP2 (transcription factor CP2)
Species: Homo sapiens
Database: GTRD 20.06
Method: at least one ChIP-seq meta-cluster of the factor in the promoter, -1000 to +100 bp from the transcription start site

Bound genes (117):
AC008581.1, AC073957.1, AC084855.1, AC092171.4, AC124067.4, AHNAK, AJ003147.1, AL135905.1, ALOXE3, ANG, AP001363.2, AP005120.1, ARRDC3, ARRDC3-AS1, BCL3, C2orf42, CCNG2, CDC42SE1, CDK4, CELF3, CHLSN, COMMD6P1, DLGAP4, DPP9, DUS3L,
EEF1AKMT3, EIF4G2, EML4, ENSG00000228393, ENSG00000229462, ENSG00000254791, ENSG00000257135, ENSG00000259171, FAM234B, FAM3D, GABPB2, GAR1-DT, GBP1, GPCPD1, H2BC15, H3-3B, H3C9P, HECTD2, HJV, INTS11, KAT5, KCNIP2-AS1, KCNN4, KCTD10, KDM6B,
KMT2E, KRT18, LARP4, LINC00620, LINC01342, LOC101928053, MALAT1, MAP2K5, MAP2K5-DT, MCOLN3, METTL1, MIR141, MIR200C, MIR4521, MIR5188, MRPL13, MRPL48, MRPS27, MTBP, NADK2, NGDN, NR4A2, ODC1, ODR4, OGA,
PCED1B, PDIA6, PHYH, PLA2G6, PLK1, PTMS, PTP4A1, PTPRZ1, RAB11A, RNASE4, RPS12, SCN5A, SDSL, SIN3B, SLC38A4-AS1, SLC3A2, SNORD101, SNX24, SNX8, SPRYD3, STAMBPL1, STAT6, TEP1, TIA1, TMBIM6,
TMEM248, TNRC18, TPR, TRIM41, UBC, UBE2K, UBE3B, USP22, VTRNA1-1, WNT11, XPO1, YWHAE, ZC3H4, ZNF561, ZNF561-AS1, ZNF627, ZNF76
